Organism: Arabidopsis thaliana
Source: Gene Ontology annotations
Aspect: molecular function
Evidence codes: IDA direct assay

Genes annotated directly (1):
- LysoPL2: enables, IDA PMID:20345607

GO term: phosphatidylcholine lysophospholipase A1 activity
Catalysis of the reaction: a 1-acyl-sn-glycero-3-phosphocholine + H2O = a fatty acid + H+ + sn-glycerol 3-phosphocholine.
Identifier: GO:0004622
Synonyms: phosphatidylcholine lysophospholipase A1-type activity
Parent terms: is a lysophospholipase A1 activity
